# PACS1

Organism: Homo sapiens
Source: miEAA, miRTarBase mature

microRNAs (44):
- hsa-miR-1200
- hsa-miR-1304-3p
- hsa-miR-1306-5p
- hsa-miR-1307-3p
- hsa-miR-218-5p
- hsa-miR-2861
- hsa-miR-3134
- hsa-miR-3145-3p
- hsa-miR-320a-3p
- hsa-miR-324-5p
- hsa-miR-3614-5p
- hsa-miR-3662
- hsa-miR-4284
- hsa-miR-431-5p
- hsa-miR-4324
- hsa-miR-449b-3p
- hsa-miR-450b-3p
- hsa-miR-4534
- hsa-miR-4638-5p
- hsa-miR-4682
- hsa-miR-4711-5p
- hsa-miR-4772-3p
- hsa-miR-5089-5p
- hsa-miR-526b-5p
- hsa-miR-544b
- hsa-miR-599
- hsa-miR-602
- hsa-miR-6077
- hsa-miR-6079
- hsa-miR-6081
- hsa-miR-610
- hsa-miR-6513-5p
- hsa-miR-660-3p
- hsa-miR-6728-5p
- hsa-miR-6741-3p
- hsa-miR-6749-5p
- hsa-miR-6869-5p
- hsa-miR-6890-3p
- hsa-miR-7-5p
- hsa-miR-769-3p
- hsa-miR-8082
- hsa-miR-8485
- hsa-miR-9-5p
- hsa-miR-935
